Organism: Xenopus laevis
Source: Alliance of Genome Resources disease annotations
Evidence codes: IEA electronic annotation

Associated genes (2):
- isl1.L (ISL LIM homeobox 1 L homeolog): implicated via orthology, IEA based on ISL1 (Hsa)
- isl1.S (ISL LIM homeobox 1 S homeolog): implicated via orthology, IEA based on ISL1 (Hsa)

Disease: double outlet right ventricle
Incomplete transposition of the great vessels in which both the AORTA and the PULMONARY ARTERY arise from the RIGHT VENTRICLE. The only outlet of the LEFT VENTRICLE is a large ventricular septal defect (VENTRICULAR SEPTAL DEFECTS or VSD). The various subtypes are classified by the location of the septal defect, such as subaortic, subpulmonary, or noncommitted.
Identifier: DOID:6406
Synonyms: dextrotransposition of aorta; Double Outlet Right Ventricle, Noncommitted VSD; Double Outlet Right Ventricle, Subaortic VSD; Double Outlet Right Ventricle, Subpulmonary VSD; double outlet right ventricle with subpulmonary ventricular septal defect; Taussig Bing Anomaly
Parent terms: is a dextro-looped transposition of the great arteries; is a ventricular septal defect
